Organism: Gallus gallus
Source: miRDB v6.0
Method: targets predicted by MirTarget, scored from 50 to 100; a score above 80 is most likely real

Predicted targets, score 80 to 90 (28):
- GOLM1 (golgi membrane protein 1)
- AvBD5 (avian beta-defensin 5)
- PLCD3 (phospholipase C delta 3)
- KCNT1 (potassium sodium-activated channel subfamily T member 1)
- M6PR (mannose-6-phosphate receptor, cation dependent)
- GNAT1 (G protein subunit alpha transducin 1)
- SYNGR1 (synaptogyrin 1)
- GPRC6A (G protein-coupled receptor class C group 6 member A)
- ROBO4 (roundabout guidance receptor 4)
- SOGA1 (suppressor of glucose, autophagy associated 1)
- ABCA5 (ATP binding cassette subfamily A member 5)
- SEPTIN4 (septin 4)
- SCAI (suppressor of cancer cell invasion)
- LOC768978 (keratin, type II cytoskeletal 73-like)
- SPRY3 (sprouty RTK signaling antagonist 3)
- ADAMTS14 (ADAM metallopeptidase with thrombospondin type 1 motif 14)
- INO80D (INO80 complex subunit D)
- RASL10B (RAS like family 10 member B)
- FADS1 (fatty acid desaturase 1)
- DRC7 (dynein regulatory complex subunit 7)
- C5orf22 (C5orf22)
- PCNX4 (pecanex 4)
- SHISA6 (shisa family member 6)
- WASF3L (WASP family member 3 like)
- NTRK3 (neurotrophic receptor tyrosine kinase 3)
- GABRA1 (gamma-aminobutyric acid type A receptor alpha1 subunit)
- NFATC2 (nuclear factor of activated T-cells 2)
- CD72L2 (CD72 molecule like 2)

Predicted targets, score 90 to 100 (12):
CACNA2D2 CD1F FBXO41 GALT GUCY1B3 LOC101750445 LOC101752166 LOC107049500 PPIP5K1 PSD2 TRAM1L1 TRMU

Transcript models since retired from RefSeq, score 80 or more (37):
XM_015279847, XM_015293501, XM_015292154, XM_015274053, XM_015278314, XM_015279846, XM_015292151, XM_015291427, XM_015299271, XM_015299274, XM_015274102, XM_001234633, XM_004947259, XM_015293637, XM_003642059, XM_015291982, XM_015292714, XM_015279844, XM_015287913, XM_015279848, XM_015277452, XM_015299277, XM_004951077, XM_015292153, XM_015299273,
XM_015273318, XM_015297114, XM_015292152, XM_004950654, XM_015291426, XM_015292149, XM_004949222, XM_015292788, XM_015292150, XM_015299839, XM_015300147, XM_004943989

microRNA: gga-miR-6615-5p
